microRNA set: RNF182
Species: Homo sapiens
Database: miEAA, miRTarBase mature

microRNAs (3):
hsa-miR-27a-3p, hsa-miR-128-3p, hsa-miR-106a-5p
